Organism: Caenorhabditis elegans
Source: Gene Ontology annotations
Aspect: biological process
Evidence codes: IBA biological aspect of ancestor

Genes annotated directly (1):
- mrpl-18 (Large ribosomal subunit protein uL18m): involved in, IBA

GO term: rRNA import into mitochondrion
The process in which a rRNA, ribosomal ribonucleic acid, transported from the cytosol into the mitochondrial matrix.
Identifier: GO:0035928
Parent terms: is a RNA import into mitochondrion; is a rRNA transport
